succinate-semialdehyde dehydrogenase (NAD+) activity
Danio rerio, Gene Ontology annotations

Catalysis of the reaction: succinate semialdehyde + NAD+ + H2O = succinate + NADH + H+.

Identifier: GO:0004777
Parent terms: is a aldehyde dehydrogenase (NAD+) activity; is a succinate-semialdehyde dehydrogenase [NAD(P)+] activity
Aspect: molecular function
Evidence codes: IBA biological aspect of ancestor; IEA electronic annotation; ISS sequence or structural similarity

Genes annotated directly (1):
- aldh5a1 (aldehyde dehydrogenase 5 family, member A1 (succinate-semialdehyde dehydrogenase)): enables, IEA; ISS; IBA
